Signaling by RAS mutants
Homo sapiens, Harmonizome dataset Reactome Pathways 2024

Link: https://reactome.org/PathwayBrowser/#/R-HSA-6802949
Set type: pathway
Association: protein-pathway associations from curated pathways
Measurement: association by literature curation

Genes (45):
ACTB, ACTG1, APBB1IP, ARAF, ARRB1, ARRB2, BRAF, BRAP, CALM1, CAMK2A, CAMK2B, CAMK2D, CAMK2G, CNKSR1, CNKSR2, CSK, FGA, FGB, FGG, FN1, HRAS, IQGAP1, ITGA2B, ITGB3, JAK2,
KRAS, KSR1, KSR2, MAP2K1, MAP2K2, MAP3K11, MAPK1, MAPK3, MARK3, NRAS, PEBP1, PHB1, RAF1, RAP1A, RAP1B, SRC, TLN1, VCL, VWF, YWHAB
